# Cohen-Gibson syndrome

Organism: Homo sapiens
Source: Orphanet rare diseases and associated genes

A rare PRC-2 complex-related overgrowth spectrum disorder characterized by tall stature, intellectual disability (more severe than other diseases-Weaver syndrome and Imagawa-Matsumoto syndome in the spectrum), persistent dysmorphic features (including hypertelorism, large fleshy ears, retrognathia, crease between the mouth and the chin) that remains distinguishable in adulthood, severe musculoskeletal abnormalities (including kyphosis and/or scoliosis, abnormalities of the cervical spine, restricted joint movement and unusually large hands). Cardiac problems, cryptorchidism and umbilical hernias are more frequent whereas presence of tumors is less frequent compared to other diseases in the spectrum.

Associated genes (1):
- EED (embryonic ectoderm development): disease-causing germline mutation(s), PMID:30793471

Identifier: ORPHA:659396
Parent terms: is a PRC-2 complex-related overgrowth spectrum
